vulval muscle (part 1 of 2)
Caenorhabditis elegans, Alliance of Genome Resources curated wild-type expression

muscle associated with hermaphrodite vulva.

Identifier: WBbt:0005821
Parent terms: is a hermaphrodite-specific anatomical entity; is a non-striated muscle; is a body muscle cell; part of egg-laying apparatus
Child terms with annotated genes: vm1 (21); vm2 (12)

Genes expressed here (684):
- aak-2: (Nematoda Life Stage, in situ reporter) PMID:24516399
- aakb-1: (Nematoda Life Stage, in situ reporter) PMID:24516399
- aakg-4 (CBS domain-containing protein): (Nematoda Life Stage, in situ reporter) PMID:24516399
- aat-1: (adult Ce, in situ reporter) PMID:32675325
- abce-1: (Nematoda Life Stage, in situ reporter) PMID:15338614
- abch-1: (Nematoda Life Stage, in situ reporter) PMID:15338614
- abts-1 (Anion exchange protein): (Nematoda Life Stage, in situ reporter) PMID:15338614; (Nematoda Life Stage, in situ reporter) PMID:21427702
- acl-4: (Nematoda Life Stage, in situ reporter) PMID:15338614
- acr-2: (Nematoda Life Stage, immunohistochemistry) PMID:23516296
- acr-8: (Nematoda Life Stage, in situ reporter) PMID:15917232
- acs-20: (Nematoda Life Stage, in situ reporter) PMID:20111596; (Nematoda Life Stage, in situ reporter) PMID:15338614
- act-4: (Nematoda Life Stage, in situ reporter) PMID:8406009
- acy-1: (Nematoda Life Stage, in situ reporter) PMID:9724641
- adah-1: (Nematoda Life Stage, in situ reporter) PMID:15338614
- adss-1: (Nematoda Life Stage, in situ reporter) PMID:15338614
- ags-3: (Nematoda Life Stage, in situ reporter) PMID:21832186
- aldo-1: (Nematoda Life Stage, in situ reporter) PMID:21611156; (Nematoda Life Stage, in situ reporter) PMID:15338614
- alg-1: (Nematoda Life Stage, in situ reporter) PMID:15338614
- ampd-1: (Nematoda Life Stage, in situ reporter) PMID:15338614
- amph-1: (Nematoda Life Stage, in situ reporter) PMID:15338614; (Nematoda Life Stage, in situ reporter) PMID:19915558
- anc-1: (Nematoda Life Stage, in situ reporter) PMID:12169658
- anmt-1: (Nematoda Life Stage, in situ reporter) PMID:21611156; (Nematoda Life Stage, in situ reporter) PMID:15338614
- ant-1.4: (Nematoda Life Stage, in situ reporter) PMID:18498090
- aqp-8: (Nematoda Life Stage, in situ reporter) PMID:23334498
- arg-1: (Nematoda Life Stage, in situ reporter) PMID:17369030; (Nematoda Life Stage, in situ reporter) PMID:19564624
- ari-1.1: (Nematoda Life Stage, in situ reporter) PMID:16457801
- arl-8: (Nematoda Life Stage, in situ reporter) PMID:15338614
- arr-1: (Nematoda Life Stage, in situ reporter) PMID:15338614
- asd-1: (Nematoda Life Stage, in situ reporter) PMID:17923701
- asm-1: (Nematoda Life Stage, in situ reporter) PMID:15338614
- atg-3: (Nematoda Life Stage, in situ reporter) PMID:15338614
- atgl-1: (Nematoda Life Stage, in situ reporter) PMID:15338614
- atn-1 (Alpha-actinin, sarcomeric): (Nematoda Life Stage, in situ reporter) PMID:15338614
- atp-2: (Nematoda Life Stage, in situ reporter) PMID:15338614
- atx-3: (Nematoda Life Stage, in situ reporter) PMID:15338614; (Nematoda Life Stage, in situ reporter) PMID:17234717
- azyx-1 (Alternative N-terminal open reading frame of ZYX-1): (adult Ce, in situ reporter) PMID:37713439; (L4 larva Ce, in situ reporter) PMID:37713439
- B0272.3: (Nematoda Life Stage, in situ reporter) PMID:15338614
- bar-1: (Nematoda Life Stage, in situ reporter) PMID:15282167
- bath-42: (Nematoda Life Stage, in situ reporter) PMID:19223395
- bet-1: (Nematoda Life Stage, in situ reporter) PMID:15338614
- bicd-1: (Nematoda Life Stage, in situ reporter) PMID:21205795; (Nematoda Life Stage, in situ reporter) PMID:24098140
- bir-1: (Nematoda Life Stage, in situ reporter) PMID:12084813
- bkip-1: (Nematoda Life Stage, in situ reporter) PMID:21148004
- bli-4: (Nematoda Life Stage, in situ reporter) PMID:15338614
- bltp-3B: (Nematoda Life Stage, in situ reporter) PMID:15338614
- btbd-10: (Nematoda Life Stage, in situ reporter) PMID:15338614
- C01G6.4: (Nematoda Life Stage, in situ reporter) PMID:17612406
- C03A3.2: (Nematoda Life Stage, in situ reporter) PMID:15338614
- C05C10.3 (putative succinyl-CoA:3-ketoacid coenzyme A transferase, mitochondrial): (Nematoda Life Stage, in situ reporter) PMID:15338614
- C05D11.5: (Nematoda Life Stage, in situ reporter) PMID:15338614
- C06G1.1: (L4 larva Ce, in situ reporter) PMID:25317948
- C08B6.8 (Exonuclease domain-containing protein;putative oligoribonuclease): (Nematoda Life Stage, in situ reporter) PMID:15338614
- C09E9.1: (Nematoda Life Stage, in situ reporter) PMID:15338614
- C10G8.8: (Nematoda Life Stage, in situ reporter) PMID:15338614
- C11D2.4: (Nematoda Life Stage, in situ reporter) PMID:15338614
- C13F10.7: (Nematoda Life Stage, in situ reporter) PMID:15338614
- C16C10.1: (Nematoda Life Stage, in situ reporter) PMID:15338614
- C17E4.2: (Nematoda Life Stage, in situ reporter) PMID:23530068
- C17H12.11: (Nematoda Life Stage, in situ reporter) PMID:15338614
- C18B2.3 (uncharacterized protein): (Nematoda Life Stage, in situ reporter) PMID:17848203
- C18F10.7: (Nematoda Life Stage, in situ reporter) PMID:15338614
- C29F5.1: (Nematoda Life Stage, in situ reporter) PMID:21611156; (Nematoda Life Stage, in situ reporter) PMID:19543383
- C29H12.2: (Nematoda Life Stage, in situ reporter) PMID:15338614
- C32F10.8: (Nematoda Life Stage, in situ reporter) PMID:15338614
- C35E7.4: (Nematoda Life Stage, in situ reporter) PMID:16458514
- C39F7.1: (Nematoda Life Stage, in situ reporter) PMID:15338614
- C46G7.2: (larva Ce, in situ reporter) PMID:20226563; (adult Ce, in situ reporter) PMID:20226563
- C46H11.6: (Nematoda Life Stage, in situ reporter) PMID:17134856
- C50D2.2: (Nematoda Life Stage, in situ reporter) PMID:15338614
- C54D10.10: (Nematoda Life Stage, in situ reporter) PMID:15338614
- cal-4: (Nematoda Life Stage, in situ reporter) PMID:15338614
- catp-6 (Cation-transporting ATPase 13A3;Cation-transporting P-type ATPase N-terminal domain-containing protein;putative cation-transporting ATPase catp-6): (Nematoda Life Stage, in situ reporter) PMID:24130856
- cbpl-1 (Cortactin-binding protein-2 N-terminal domain-containing protein): (Nematoda Life Stage, in situ reporter) PMID:21611156; (Nematoda Life Stage, in situ reporter) PMID:15338614
- ccb-1: (Nematoda Life Stage, in situ reporter) PMID:15338614
- ccch-1 (C3H1-type domain-containing protein): (Nematoda Life Stage, in situ reporter) PMID:15338614; (Nematoda Life Stage, in situ reporter) PMID:21611156
- ccdc-47: (Nematoda Life Stage, in situ reporter) PMID:15338614
- cct-2: (Nematoda Life Stage, in situ reporter) PMID:18062952
- cct-7: (Nematoda Life Stage, in situ reporter) PMID:18062952
- cdf-1: (Nematoda Life Stage, in situ reporter) PMID:12015965
- cdgs-1: (Nematoda Life Stage, in situ reporter) PMID:15338614
- cdh-4: (Nematoda Life Stage, in situ reporter) PMID:18328472; (Nematoda Life Stage, in situ reporter) PMID:15338614
- ced-1: (Nematoda Life Stage, in situ reporter) PMID:11163239
- ceh-12: (Nematoda Life Stage, in situ reporter) PMID:17244357
- ceh-13: (Nematoda Life Stage, in situ reporter) PMID:18981268
- ceh-18: (Nematoda Life Stage, in situ reporter) PMID:17244357
- ceh-24: (Nematoda Life Stage, in situ reporter) PMID:9425137
- ceh-48: (Nematoda Life Stage, in situ reporter) PMID:15338614
- ceh-85 (pseudo): (Nematoda Life Stage, in situ reporter) PMID:17244357
- cerk-1: (Nematoda Life Stage, in situ reporter) PMID:15338614
- cfim-2: (Nematoda Life Stage, in situ reporter) PMID:15338614
- chup-1: (Nematoda Life Stage, in situ reporter) PMID:15338614
- cids-1: (Nematoda Life Stage, in situ reporter) PMID:15338614
- ckk-1: (Nematoda Life Stage, in situ reporter) PMID:12231504
- clh-2: (Nematoda Life Stage, in situ reporter) PMID:10567397
- clh-5: (Nematoda Life Stage, in situ reporter) PMID:15338614
- clh-6: (Nematoda Life Stage, in situ reporter) PMID:11078724
- clp-1: (Nematoda Life Stage, in situ reporter) PMID:15338614
- clp-9: (Nematoda Life Stage, in situ reporter) PMID:15338614
- cls-1: (Nematoda Life Stage, in situ reporter) PMID:15338614
- cmk-1: (Nematoda Life Stage, in situ reporter) PMID:12231504
- cnb-1: (Nematoda Life Stage, immunohistochemistry) PMID:12221132; (Nematoda Life Stage, in situ reporter) PMID:12221132; 1 more
- cnnm-3: (Nematoda Life Stage, in situ reporter) PMID:15338614
- col-89: (Nematoda Life Stage, in situ reporter) PMID:15338614
- copa-1: (Nematoda Life Stage, in situ reporter) PMID:15338614
- copb-1: (Nematoda Life Stage, in situ reporter) PMID:15338614
- copd-1: (Nematoda Life Stage, in situ reporter) PMID:15338614
- cpn-3: (Nematoda Life Stage, in situ reporter) PMID:17848203
- cpna-2 (Copine family protein 2): (Nematoda Life Stage, in situ reporter) PMID:15338614
- cpt-1: (Nematoda Life Stage, in situ reporter) PMID:15338614
- cra-1: (Nematoda Life Stage, in situ reporter) PMID:15338614
- cri-2: (Nematoda Life Stage, in situ reporter) PMID:17848203
- crim-1: (Nematoda Life Stage, in situ reporter) PMID:15338614
- csn-5: (Nematoda Life Stage, in situ reporter) PMID:15338614
- csnk-1: (Nematoda Life Stage, in situ reporter) PMID:37099597
- csq-1: (Nematoda Life Stage, in situ reporter) PMID:11058082
- cth-2: (Nematoda Life Stage, in situ reporter) PMID:15338614; (Nematoda Life Stage, in situ reporter) PMID:21611156
- ctn-1: (Nematoda Life Stage, in situ reporter) PMID:20700105; (Nematoda Life Stage, in situ reporter) PMID:20865173
- cts-1: (Nematoda Life Stage, in situ reporter) PMID:15338614
- cul-3: (Nematoda Life Stage, in situ reporter) PMID:15338614
- cul-5: (Nematoda Life Stage, in situ reporter) PMID:15338614
- cup-5: (Nematoda Life Stage, in situ reporter) PMID:15338614
- cwc-15: (Nematoda Life Stage, in situ reporter) PMID:21611156; (Nematoda Life Stage, in situ reporter) PMID:15338614
- cwn-1: (Nematoda Life Stage, in situ reporter) PMID:23879250; (Nematoda Life Stage, in situ reporter) PMID:16930586; 1 more
- cyk-4: (Nematoda Life Stage, in situ reporter) PMID:15338614
- cyp-36A1: (Nematoda Life Stage, in situ reporter) PMID:30010540
- D2045.9: (Nematoda Life Stage, in situ reporter) PMID:15338614
- daf-19: (Nematoda Life Stage, in situ reporter) PMID:17244357
- daf-28: (Nematoda Life Stage, in situ reporter) PMID:23539137
- daf-41: (Nematoda Life Stage, in situ reporter) PMID:15338614
- daf-9: (Nematoda Life Stage, in situ reporter) PMID:11740945
- dct-1: (Nematoda Life Stage, in situ reporter) PMID:25896323
- ddl-1: (Nematoda Life Stage, in situ reporter) PMID:22265419
- ddo-3: (Nematoda Life Stage, in situ reporter) PMID:22393259
- ddx-17: (Nematoda Life Stage, in situ reporter) PMID:15338614
- del-9: (Nematoda Life Stage, in situ reporter) PMID:36342909
- dgk-4: (Nematoda Life Stage, in situ reporter) PMID:15338614
- dig-1: (Nematoda Life Stage, in situ reporter) PMID:16887823
- dis-3: (Nematoda Life Stage, in situ reporter) PMID:15338614
- dlc-3: (Nematoda Life Stage, in situ reporter) PMID:21695221
- dmd-10: (Nematoda Life Stage, in situ reporter) PMID:17244357
- dmd-7: (Nematoda Life Stage, in situ reporter) PMID:17244357
- dnj-1 (DnaJ homolog subfamily B member 1): (Nematoda Life Stage, in situ reporter) PMID:27916661
- dnj-11: (Nematoda Life Stage, in situ reporter) PMID:15338614
- dnj-12: (Nematoda Life Stage, in situ reporter) PMID:15338614
- dnj-27: (Nematoda Life Stage, in situ reporter) PMID:15338614
- dnj-7: (Nematoda Life Stage, in situ reporter) PMID:15338614
- dpf-2: (Nematoda Life Stage, in situ reporter) PMID:15338614
- dpy-26: (adult hermaphrodite Ce, in situ reporter) PMID:22901814
- dre-1: (adult Ce, in situ reporter) PMID:20226563; (Nematoda Life Stage, in situ reporter) PMID:15338614; 1 more
- drl-1: (Nematoda Life Stage, in situ reporter) PMID:24655420
- drp-1: (Nematoda Life Stage, in situ reporter) PMID:10619028
- dsh-1: (Nematoda Life Stage, in situ reporter) PMID:21912529; (Nematoda Life Stage, in situ reporter) PMID:15338614
- dyb-1: (Nematoda Life Stage, in situ reporter) PMID:22131396; (Nematoda Life Stage, in situ reporter) PMID:11243807
- dyc-1: (Nematoda Life Stage, in situ reporter) PMID:18094057; (Nematoda Life Stage, in situ reporter) PMID:10996789; 1 more
- dys-1: (Nematoda Life Stage, in situ reporter) PMID:15338614; (Nematoda Life Stage, in situ reporter) PMID:9933302
- E02D9.1: (Nematoda Life Stage, in situ reporter) PMID:15338614
- eat-16: (Nematoda Life Stage, in situ reporter) PMID:10421631
- eat-6: (Nematoda Life Stage, in situ reporter) PMID:18599311; (Nematoda Life Stage, in situ reporter) PMID:20442779
- ebax-1: (Nematoda Life Stage, in situ reporter) PMID:17459615
- egl-13: (Nematoda Life Stage, in situ reporter) PMID:17244357
- egl-15 (Myoblast growth factor receptor egl-15;receptor protein-tyrosine kinase): (Nematoda Life Stage, in situ reporter) PMID:11997343; (Nematoda Life Stage, immunohistochemistry) PMID:15115754; 1 more
- egl-19 (Voltage-dependent L-type calcium channel subunit alpha): (Nematoda Life Stage, expression assay) PMID:37746064
- egl-2: (Nematoda Life Stage, in situ reporter) PMID:10559392
- egl-36: (Nematoda Life Stage, in situ reporter) PMID:9247272; (Nematoda Life Stage, in situ reporter) PMID:9247271
- egl-4: (Nematoda Life Stage, in situ reporter) PMID:11181837
- egl-5: (Nematoda Life Stage, immunohistochemistry) PMID:10049576
- eif-1.A: (Nematoda Life Stage, in situ reporter) PMID:15338614
- eif-3.H: (Nematoda Life Stage, in situ reporter) PMID:15338614
- elc-1: (Nematoda Life Stage, in situ reporter) PMID:26361075
- elp-1: (Nematoda Life Stage, in situ reporter) PMID:19014691
- emb-9: (Nematoda Life Stage, in situ reporter) PMID:15338614; (Nematoda Life Stage, in situ reporter) PMID:26926673; 1 more
- endu-2: (Nematoda Life Stage, in situ reporter) PMID:30104389
- enol-1: (Nematoda Life Stage, in situ reporter) PMID:15338614
- epc-1: (Nematoda Life Stage, in situ reporter) PMID:15338614
- epi-1: (Nematoda Life Stage, RNA in situ) PMID:12783803
- epn-1: (Nematoda Life Stage, in situ reporter) PMID:15338614
- erp-44.1: (Nematoda Life Stage, in situ reporter) PMID:15338614
- etr-1: (Nematoda Life Stage, in situ reporter) PMID:21611156; (Nematoda Life Stage, in situ reporter) PMID:10556089
- F07A11.4: (Nematoda Life Stage, in situ reporter) PMID:15338614
- F08D12.7: (Nematoda Life Stage, in situ reporter) PMID:16480708
- F08G12.1: (Nematoda Life Stage, in situ reporter) PMID:15338614
- F10C2.5: (Nematoda Life Stage, in situ reporter) PMID:35192599
- F10E7.5: (Nematoda Life Stage, in situ reporter) PMID:15338614
- F13B12.1: (Nematoda Life Stage, in situ reporter) PMID:15338614; (Nematoda Life Stage, in situ reporter) PMID:21611156
- F16A11.1: (Nematoda Life Stage, in situ reporter) PMID:15338614
- F19B6.1: (Nematoda Life Stage, in situ reporter) PMID:15338614
- F25H8.16: (Nematoda Life Stage, in situ reporter) PMID:29481869
- F33H2.3: (Nematoda Life Stage, in situ reporter) PMID:15338614
- F35A5.8: (Nematoda Life Stage, in situ reporter) PMID:15338614
- F37H8.5: (Nematoda Life Stage, in situ reporter) PMID:21611156; (Nematoda Life Stage, in situ reporter) PMID:15338614
- F39H11.1 (Craniofacial development protein 1): (Nematoda Life Stage, in situ reporter) PMID:15338614
- F43B10.1: (Nematoda Life Stage, in situ reporter) PMID:15338614
- F44B9.2 (uncharacterized protein): (Nematoda Life Stage, in situ reporter) PMID:15489328
- F56C11.3: (Nematoda Life Stage, in situ reporter) PMID:15338614
- far-2: (Nematoda Life Stage, in situ reporter) PMID:1782857; (Nematoda Life Stage, in situ reporter) PMID:16717278
- far-6: (Nematoda Life Stage, in situ reporter) PMID:15338614
- fath-1: (Nematoda Life Stage, in situ reporter) PMID:15338614
- fbl-1: (Nematoda Life Stage, in situ reporter) PMID:15338614
- fbp-1: (Nematoda Life Stage, in situ reporter) PMID:15338614
- fbxa-64: (Nematoda Life Stage, in situ reporter) PMID:17848203
- fbxc-58: (adult Ce, in situ reporter) PMID:30589496
- fdx-2: (Nematoda Life Stage, in situ reporter) PMID:15338614
- fhod-1: (Nematoda Life Stage, immunohistochemistry) PMID:22753896; (Nematoda Life Stage, in situ reporter) PMID:15338614
- fkb-6: (Nematoda Life Stage, in situ reporter) PMID:15338614
- fli-1: (Nematoda Life Stage, in situ reporter) PMID:18485202; (Nematoda Life Stage, in situ reporter) PMID:17720906
- fln-1: (Nematoda Life Stage, in situ reporter) PMID:21799850
- fmo-4: (Nematoda Life Stage, in situ reporter) PMID:15338614
- folt-1: (Nematoda Life Stage, in situ reporter) PMID:17475669; (Nematoda Life Stage, in situ reporter) PMID:15338614
- fox-1: (Nematoda Life Stage, in situ reporter) PMID:17923701
- frl-1: (Nematoda Life Stage, in situ reporter) PMID:15338614
- frm-4: (Nematoda Life Stage, in situ reporter) PMID:15338614
- fubl-1: (Nematoda Life Stage, in situ reporter) PMID:15338614
- gap-3 (Ras-GAP domain-containing protein;SH2 domain-containing protein): (Nematoda Life Stage, in situ reporter) PMID:18805410
- gas-1: (Nematoda Life Stage, in situ reporter) PMID:11278828
- gei-8: (Nematoda Life Stage, in situ reporter) PMID:23484030
- gem-1: (Nematoda Life Stage, in situ reporter) PMID:11997343
- gfat-1: (Nematoda Life Stage, in situ reporter) PMID:15338614
- gid-1: (Nematoda Life Stage, in situ reporter) PMID:15338614
- gid-8: (Nematoda Life Stage, in situ reporter) PMID:21611156; (Nematoda Life Stage, in situ reporter) PMID:15338614
- glb-10: (Nematoda Life Stage, in situ reporter) PMID:21611156; (Nematoda Life Stage, in situ reporter) PMID:16049479
- glb-14: (Nematoda Life Stage, in situ reporter) PMID:18844991
- glb-3: (Nematoda Life Stage, in situ reporter) PMID:36370505
- glna-2: (Nematoda Life Stage, in situ reporter) PMID:15338614
- glo-4: (Nematoda Life Stage, in situ reporter) PMID:11997343
- glod-4: (Nematoda Life Stage, in situ reporter) PMID:15338614
- glrx-10: (Nematoda Life Stage, in situ reporter) PMID:15338614
- gon-1: (adult Ce, in situ reporter) PMID:26218657; (Nematoda Life Stage, in situ reporter) PMID:15338614
- got-1.2 (Aspartate aminotransferase, cytoplasmic): (Nematoda Life Stage, in situ reporter) PMID:15338614
- gpa-14: (Nematoda Life Stage, in situ reporter) PMID:10192394
- gpa-16: (Nematoda Life Stage, in situ reporter) PMID:10192394
- gpa-7: (Nematoda Life Stage, in situ reporter) PMID:15338614
- gpb-2: (Nematoda Life Stage, in situ reporter) PMID:11333232
- gpd-2: (Nematoda Life Stage, in situ reporter) PMID:15338614
- grk-2: (Nematoda Life Stage, immunohistochemistry) PMID:15157420; (Nematoda Life Stage, in situ reporter) PMID:28213524
- gsa-1: (Nematoda Life Stage, in situ reporter) PMID:9203577
- gsnl-1: (Nematoda Life Stage, in situ reporter) PMID:15338614
- gsp-1: (Nematoda Life Stage, in situ reporter) PMID:15338614
- gsp-2: (Nematoda Life Stage, in situ reporter) PMID:15338614
- gspd-1: (Nematoda Life Stage, in situ reporter) PMID:15338614
- gsr-1: (Nematoda Life Stage, in situ reporter) PMID:15338614; (Nematoda Life Stage, in situ reporter) PMID:27117030; 1 more
- gst-4: (Nematoda Life Stage, in situ reporter) PMID:15338614
- gyg-1: (Nematoda Life Stage, in situ reporter) PMID:15338614
- haf-7 (HAlF transporter (PGP related)): (Nematoda Life Stage, in situ reporter) PMID:15338614
- ham-3: (Nematoda Life Stage, in situ reporter) PMID:15338614
- hbl-1: (Nematoda Life Stage, in situ reporter) PMID:17244357
- hel-1: (Nematoda Life Stage, in situ reporter) PMID:15338614
- hgo-1: (Nematoda Life Stage, in situ reporter) PMID:21611156
- hil-1: (Nematoda Life Stage, immunohistochemistry) PMID:12082149
- hlh-11: (Nematoda Life Stage, in situ reporter) PMID:19855932
- hlh-2: (Nematoda Life Stage, immunohistochemistry) PMID:9187144
- hlh-29: (L4 larva Ce, in situ reporter) PMID:23213416; (adult Ce, in situ reporter) PMID:23213416; 1 more
- hlh-30: (Nematoda Life Stage, in situ reporter) PMID:15338614
- hlh-8: (L3 larva Ce, in situ reporter) PMID:22901814
- hmbx-1: (Nematoda Life Stage, in situ reporter) PMID:17244357
- hmg-1.2: (Nematoda Life Stage, in situ reporter) PMID:15338614
- hmg-11: (Nematoda Life Stage, in situ reporter) PMID:15338614
- hmg-20: (Nematoda Life Stage, in situ reporter) PMID:17244357
- hmgr-1: (Nematoda Life Stage, in situ reporter) PMID:24918786
- hmp-1: (Nematoda Life Stage, in situ reporter) PMID:15338614
- hpo-11: (Nematoda Life Stage, in situ reporter) PMID:15338614
- hrg-13: (Nematoda Life Stage, in situ reporter) PMID:15338614
- hrpc-1: (Nematoda Life Stage, in situ reporter) PMID:17244357
- hsb-1: (Nematoda Life Stage, in situ reporter) PMID:15338614
- hsp-12.6: (Nematoda Life Stage, immunohistochemistry) PMID:11001875
- hst-3.1: (Nematoda Life Stage, in situ reporter) PMID:23451335
- idha-1: (Nematoda Life Stage, in situ reporter) PMID:15338614
- ife-4: (Nematoda Life Stage, in situ reporter) PMID:15601834; (Nematoda Life Stage, in situ reporter) PMID:15338614
- imph-1: (Nematoda Life Stage, in situ reporter) PMID:15338614
- ins-1: (Nematoda Life Stage, in situ reporter) PMID:11274053; (Nematoda Life Stage, in situ reporter) PMID:23539137; 1 more
- ins-15 (INSulin related): (Nematoda Life Stage, in situ reporter) PMID:23539137
- ins-17: (Nematoda Life Stage, in situ reporter) PMID:23539137
- ins-21: (Nematoda Life Stage, in situ reporter) PMID:23539137
- ins-22: (Nematoda Life Stage, in situ reporter) PMID:23539137
- ins-27: (Nematoda Life Stage, in situ reporter) PMID:23539137
- ins-3: (Nematoda Life Stage, in situ reporter) PMID:23539137
- ins-4 (putative insulin-like peptide beta-type 1): (Nematoda Life Stage, in situ reporter) PMID:23539137
- ins-7: (Nematoda Life Stage, in situ reporter) PMID:23539137
- ins-8: (Nematoda Life Stage, in situ reporter) PMID:23539137
- inx-11: (Nematoda Life Stage, in situ reporter) PMID:12064609
- inx-14 (Innexin-14): (Nematoda Life Stage, in situ reporter) PMID:19621339
- inx-3: (Nematoda Life Stage, in situ reporter) PMID:19621339; (Nematoda Life Stage, immunohistochemistry) PMID:12679112
- inx-8: (Nematoda Life Stage, in situ reporter) PMID:19621339
- inx-9: (Nematoda Life Stage, in situ reporter) PMID:19621339
- ipla-1: (Nematoda Life Stage, in situ reporter) PMID:15338614
- irk-1: (Nematoda Life Stage, in situ reporter) PMID:23152612
- islo-1: (Nematoda Life Stage, in situ reporter) PMID:20019812
- isp-1: (Nematoda Life Stage, in situ reporter) PMID:15338614
- itx-1 (InTestinal NeureXin-like): (Nematoda Life Stage, in situ reporter) PMID:21055481
- ivd-1 (Isovaleryl-CoA dehydrogenase, mitochondrial): (Nematoda Life Stage, in situ reporter) PMID:15338614
- jph-1: (Nematoda Life Stage, in situ reporter) PMID:11928496; (Nematoda Life Stage, in situ reporter) PMID:33871019
- jud-4: (Nematoda Life Stage, in situ reporter) PMID:18167306
- K08E7.8: (Nematoda Life Stage, in situ reporter) PMID:15338614
- K09A9.6: (Nematoda Life Stage, in situ reporter) PMID:15338614; (Nematoda Life Stage, in situ reporter) PMID:17848203
- K10B3.1: (Nematoda Life Stage, in situ reporter) PMID:15338614
- kcc-2: (Nematoda Life Stage, in situ reporter) PMID:19675228
- kcnl-2 (Calmodulin-binding domain-containing protein): (Nematoda Life Stage, in situ reporter) PMID:24040423
- kdin-1 (KAP NTPase domain-containing protein): (Nematoda Life Stage, in situ reporter) PMID:15338614
- kel-3: (Nematoda Life Stage, in situ reporter) PMID:15338614
- ketn-1: (Nematoda Life Stage, in situ reporter) PMID:15338614
- kin-19: (Nematoda Life Stage, in situ reporter) PMID:15338614
- kin-29 (Serine/threonine-protein kinase kin-29): (Nematoda Life Stage, in situ reporter) PMID:15840165
- kin-32: (Nematoda Life Stage, in situ reporter) PMID:15338614; (Nematoda Life Stage, in situ reporter) PMID:18297732
- klu-1: (Nematoda Life Stage, in situ reporter) PMID:15338614
- larp-1: (Nematoda Life Stage, in situ reporter) PMID:15338614
- lbp-1: (Nematoda Life Stage, in situ reporter) PMID:15338614
- ldb-1: (Nematoda Life Stage, in situ reporter) PMID:10993673
- let-2: (Nematoda Life Stage, in situ reporter) PMID:15338614; (Nematoda Life Stage, immunohistochemistry) PMID:9166416
- let-418: (Nematoda Life Stage, in situ reporter) PMID:15338614
- let-502: (Nematoda Life Stage, in situ reporter) PMID:15338614
- let-60: (Nematoda Life Stage, in situ reporter) PMID:9533963
- let-92: (Nematoda Life Stage, in situ reporter) PMID:15338614
- lev-11: (Nematoda Life Stage, in situ reporter) PMID:7666414; (Nematoda Life Stage, in situ reporter) PMID:29496965
- lgc-34: (Nematoda Life Stage, in situ reporter) PMID:21611156; (Nematoda Life Stage, in situ reporter) PMID:15338614
- lgc-55: (Nematoda Life Stage, in situ reporter) PMID:27849154
- lgg-1: (Nematoda Life Stage, in situ reporter) PMID:21611156
- lias-1: (Nematoda Life Stage, in situ reporter) PMID:15338614
- lin-1: (Nematoda Life Stage, in situ reporter) PMID:15338614
- lin-10: (Nematoda Life Stage, in situ reporter) PMID:15338614
- lin-11: (Nematoda Life Stage, in situ reporter) PMID:15338614
- lin-28: (Nematoda Life Stage, in situ reporter) PMID:15338614
- lin-39: (Nematoda Life Stage, in situ reporter) PMID:18981268
- lin-66: (Nematoda Life Stage, in situ reporter) PMID:11928496
- lis-1: (Nematoda Life Stage, in situ reporter) PMID:15338614
- lmbr-1: (Nematoda Life Stage, in situ reporter) PMID:15338614
- lpin-1: (Nematoda Life Stage, in situ reporter) PMID:19494126; (Nematoda Life Stage, in situ reporter) PMID:15338614
- lrp-2: (Nematoda Life Stage, in situ reporter) PMID:15338614
- lsm-6: (Nematoda Life Stage, in situ reporter) PMID:12915588
- M106.3: (Nematoda Life Stage, in situ reporter) PMID:15338614
- madd-2: (Nematoda Life Stage, in situ reporter) PMID:21338947; (Nematoda Life Stage, in situ reporter) PMID:15338614; 1 more
- madd-3: (Nematoda Life Stage, in situ reporter) PMID:17848203; (larva Ce, in situ reporter) PMID:27123983; 1 more
- magi-1: (Nematoda Life Stage, immunohistochemistry) PMID:19242552
- mai-2 (ATPase inhibitor mai-2, mitochondrial): (Nematoda Life Stage, in situ reporter) PMID:15338614
- manf-1: (L4 larva Ce, in situ reporter) PMID:30147641
- maph-1.1 (Microtubule-associated protein homolog maph-1.1): (Nematoda Life Stage, expression assay) PMID:27506200
- mau-2: (Nematoda Life Stage, northern) PMID:15539489
- mboa-1: (Nematoda Life Stage, in situ reporter) PMID:15338614
- mboa-6: (Nematoda Life Stage, in situ reporter) PMID:15338614
- mccc-1: (Nematoda Life Stage, in situ reporter) PMID:15338614
- mec-6: (Nematoda Life Stage, in situ reporter) PMID:12478294
- mecr-1: (Nematoda Life Stage, in situ reporter) PMID:15338614
- mfap-1: (Nematoda Life Stage, in situ reporter) PMID:22829783
- mif-2: (Nematoda Life Stage, in situ reporter) PMID:11707322
- mif-3: (Nematoda Life Stage, in situ reporter) PMID:11707322; (Nematoda Life Stage, in situ reporter) PMID:15338614
- mig-10: (Nematoda Life Stage, in situ reporter) PMID:15338614
- mig-38: (Nematoda Life Stage, in situ reporter) PMID:15338614
- mig-6: (Nematoda Life Stage, in situ reporter) PMID:15338614
- mir-67: (all stages Ce, in situ reporter) PMID:20226079
- miz-1: (Nematoda Life Stage, in situ reporter) PMID:15338614
- mkk-4: (Nematoda Life Stage, in situ reporter) PMID:15338614
- mlc-1: (Nematoda Life Stage, RNA in situ) PMID:9799259; (Nematoda Life Stage, in situ reporter) PMID:17848203
